ABC-type phytochelatin transporter activity
Aspergillus nidulans FGSC A4, Gene Ontology annotations

Enables the directed movement of a phytochelatin from one side of a membrane to the other. Phytochelatins are a group of peptides that bind metals (Cd, Zn, Cu, Pb, Hg) in thiolate coordination complexes.

Identifier: GO:0044604
Synonyms: ABC-type phytochelatin transmembrane transporter activity
Parent terms: is a ABC-type transporter activity
Aspect: molecular function
Evidence codes: IEA electronic annotation

Genes annotated directly (1):
- hmt1 (protein HMT1): enables, IEA
